Organism: Homo sapiens
Source: Harmonizome dataset WikiPathways Pathways 2024
Set type: pathway
Association: protein-pathway associations from curated pathways
Measurement: association by literature curation

Genes (145):
ACACA ACVR1 ACVR2A ACVR2B ADAM19 AEBP2 AHDC1 AMH ARID5B ARL4A ASCC3 ATP8B2 AXIN1 AXIN2 BCORL1 BHLHE40 BMP4 BMP7 BMPR1A BMPR2 C1QBP C9orf72 CCDC6 CCDC88A CCND1
CEP250 CHRD CRTC1 CSRP2 CTBP2 CUL4B DDAH1 DIP2A DKK1 DLL1 DNMT3B ELK4 ELP4 EMSY EOMES EPB41L5 EXT1 EXT2 FGF8 FGFR1 FOXA1 FOXA2 FOXC1 FOXC2 FOXH1
FZD4 FZD5 FZD8 GATA3 GATA6 GDF3 GRHL2 HAND1 HES7 HMGA2 HNF4A HPRT1 HTT INHBA JAK2 JARID2 KDM6A KLF4 KLF5 LATS1 LEF1 LEFTY1 LEFTY2 MACF1 MBTD1
MEIS1 MIXL1 MSGN1 MTF2 NABP2 NANOG NCAPG2 NFE2L2 NLK NODAL NOG PARP8 PAX6 PBX1 PBX3 PHF6 PIAS1 PITX2 PLCH1 POU5F1 PPP2CA PRKACA PRKAR1A RARB RARG
RGS10 RPL38 SCHIP1 SESN1 SETD2 SLC2A12 SMAD1 SMAD2 SMAD3 SMAD4 SMAD6 SNAI1 SOX17 SOX2 SOX21 SRF TBX1 TBX3 TBX6 TCF4 TCF7L1 TEAD1 TEAD2 TET1 TOX
TOX3 TRERF1 TRIM28 TRIM5 TRIM71 TWSG1 UBR5 VAV3 WDCP WDFY2 WDHD1 WNT3 WNT3A YAP1 ZFHX4 ZIC2 ZIC3 ZIC5 ZNF281 ZNF462

Gene set: Mesodermal commitment pathway
Link: https://www.wikipathways.org/pathways/WP2857.html
